Disease: acute chest syndrome
Species: Saccharomyces cerevisiae S288C
Database: Alliance of Genome Resources disease annotations
Description: A lung disease that involves a vasoocclusive crisis of the pulmonary vasculature seen in patients with sickle cell anemia. The crisis is initiated by a lung infection, and the resulting inflammation and loss of oxygen tension leads to sickling of red cells and further vasoocclusion. The disease has symptom fever, has symptom pleuritic chest pain, has symptom tachypnea, has symptom cough, has symptom hypoxemia, has symptom marked leukocytosis, and has symptom diffuse infiltrates on chest radiograph.
Identifier: DOID:1584
Synonyms: acute chest syndrome in sickle cell disease; Acute Chest Syndromes
Parent terms: is a sickle cell anemia; is a syndrome; is a lung disease; is a Respiration Disorders
Evidence codes: IEA electronic annotation

Associated genes (2):
- GTT2 (glutathione transferase GTT2): implicated via orthology, IEA based on GSTT1 (Hsa)
- HMX1 (Hmx1p): implicated via orthology, IEA based on HMOX1 (Hsa)
